Kinase: GRK3 (G protein-coupled receptor kinase 3)
Species: Homo sapiens
Database: KEA3, NetworKIN library
Content: substrates predicted by NetworKIN

Predicted substrates (37):
ADCY2 ADRA1B ADRB1 ADRB2 AGTR1 AR ARRB1 ARRB2 BDKRB2 CCR1 CCR10 CCR5 CCR7 CRHR1 CXCR2 DGKQ F2R GNAQ GPRIN3 GRK3 HSP90AA1 JMY KCNJ5 MYO18A OPRK1
OPRL1 OPRM1 OR1C1 OR2T2 OR4A15 OR4K13 PLCB1 PLEK PRKAR2A RHO ZBTB14 ZMYM6
